Organism: Homo sapiens
Source: DisGeNET, curated associations
Class: Neoplastic Process

Associated genes (4):
- TP53 (tumor protein p53): score 0.34; CTD; 1 papers
- PIK3CA (phosphatidylinositol-4,5-bisphosphate 3-kinase catalytic subunit alpha): score 0.33; CTD; 1 papers
- HRAS (HRas proto-oncogene, GTPase): score 0.31; CTD; 1 papers
- KRAS (KRas proto-oncogene, GTPase): score 0.31; CTD; 1 papers

Disease: Malignant neoplasm of penis
UMLS: C0153601
